combined oxidative phosphorylation deficiency 50
Homo sapiens, Rat Genome Database disease ontology annotations

A combined oxidative phosphorylation deficiency that has material basis in homozygous or compound heterozygous mutation in the MRPS25 gene on chromosome 3p25.1.

Identifier: DOID:0112111
Synonyms: COXPD50
Parent terms: is a autosomal recessive disease; is a combined oxidative phosphorylation deficiency
Evidence codes: IAGP association of genotype and phenotype

Genes annotated directly (1):
- MRPS25 (mitochondrial ribosomal protein S25): IAGP from ClinVar; IAGP from OMIM
